Transcription factor: CDK6 (cyclin dependent kinase 6)
Organism: Homo sapiens
Source: TFLink, small- and large-scale evidence (part 1 of 3)

Targets (7579):
AAAS, AACS, AADACL4, AAMDC, AANAT, AAR2, AARS1, AARS2, AARSD1, AASDH, ABCA3, ABCA5, ABCA7, ABCB10, ABCB6, ABCB8, ABCC5, ABCD1, ABCD3, ABCD4, ABCF2, ABCF3, ABHD10, ABHD11, ABHD12,
ABHD13, ABHD14A-ACY1, ABHD14B, ABHD15, ABHD17B, ABHD18, ABHD3, ABI1, ABI2, ABITRAM, ABL1, ABLIM3, ABR, ABRAXAS2, ABT1, ABTB2, ACAA2, ACAD10, ACAD8, ACAD9, ACADM, ACADSB, ACAP2, ACAP3, ACAT1,
ACBD3, ACBD5, ACBD6, ACER1, ACER2, ACER3, ACIN1, ACKR2, ACLY, ACO1, ACO2, ACOT13, ACOT8, ACOX1, ACOX3, ACP2, ACSL4, ACTA2, ACTB, ACTL6A, ACTN1, ACTN3, ACTN4, ACTR10, ACTR1A,
ACTR1B, ACTR2, ACTR3, ACTR3B, ACTR3C, ACTR8, ACVR1C, ACVR2A, ACVRL1, ACY1, ACYP1, ACYP2, ADAM10, ADAM12, ADAM15, ADAM17, ADAM22, ADAM9, ADAMTS1, ADAMTS16, ADAMTS5, ADAMTS6, ADAMTSL4, ADAP2, ADAR,
ADAT1, ADAT2, ADAT3, ADCK1, ADCK2, ADCY6, ADCY7, ADCY9, ADD1, ADGRB1, ADGRE3, ADH5, ADHFE1, ADIPOQ, ADK, ADNP, ADO, ADORA2A, ADPRM, ADPRS, ADRA2A, ADRB1, ADSL, ADSS1, ADSS2,
AFAP1L1, AFDN, AFF1, AFF4, AFG1L, AFG2A, AFG2B, AFG3L2, AFMID, AFTPH, AGA, AGAP1, AGBL2, AGBL3, AGFG1, AGFG2, AGL, AGMAT, AGO2, AGPAT2, AGPAT3, AGPAT5, AGPS, AGT, AGTPBP1,
AGXT2, AHCTF1, AHCY, AHCYL1, AHI1, AHNAK, AHSA1, AHSA2P, AIDA, AIFM1, AIFM2, AIM2, AIMP2, AIP, AIPL1, AJUBA, AK1, AK7, AK9, AKAP1, AKAP11, AKAP13, AKAP3, AKAP5, AKAP7,
AKAP8, AKAP8L, AKAP9, AKIP1, AKIRIN1, AKIRIN2, AKR1D1, AKR7A2, ALAD, ALAS1, ALCAM, ALDH18A1, ALDH1B1, ALDH1L1, ALDH2, ALDH3A2, ALDH4A1, ALDH5A1, ALDH6A1, ALDH7A1, ALG1, ALG10B, ALG11, ALG12, ALG14,
ALG2, ALG3, ALG5, ALG8, ALKBH1, ALKBH3, ALKBH4, ALKBH6, ALKBH7, ALOX12, ALOXE3, ALPK1, ALYREF, AMACR, AMBRA1, AMD1, AMDHD1, AMDHD2, AMFR, AMIGO3, AMN1, AMPD3, ANAPC15, ANAPC16, ANAPC2,
ANAPC4, ANAPC5, ANAPC7, ANG, ANGEL2, ANGPTL2, ANGPTL4, ANKFY1, ANKH, ANKHD1, ANKHD1-EIF4EBP3, ANKIB1, ANKLE2, ANKMY2, ANKRA2, ANKRD10, ANKRD11, ANKRD12, ANKRD13B, ANKRD13C, ANKRD13C-DT, ANKRD13D, ANKRD16, ANKRD17, ANKRD18B,
ANKRD2, ANKRD22, ANKRD23, ANKRD24, ANKRD26, ANKRD27, ANKRD28, ANKRD29, ANKRD31, ANKRD33B, ANKRD34A, ANKRD37, ANKRD39, ANKRD40, ANKRD46, ANKRD50, ANKRD52, ANKRD54, ANKRD6, ANKRD62, ANKS1A, ANKS1B, ANKS3, ANLN, ANO4,
ANO6, ANO8, ANP32A, ANP32B, ANP32E, ANTKMT, ANTXRL, ANXA11, ANXA2R, ANXA4, ANXA5, ANXA6, ANXA7, AOPEP, AP1AR, AP1G1, AP1S1, AP1S2, AP2A1, AP3B1, AP3M1, AP4B1, AP4E1, AP4M1, AP5B1,
AP5M1, AP5S1, AP5Z1, APAF1, APBA1, APBA3, APBB3, APC, APC2, APEH, APEX1, APEX2, API5, APIP, APLF, APLP2, APOBEC3B, APOE, APOLD1, APOO, APOOL, APPBP2, APPL1, APPL2, APRT,
APTX, AQP6, AQR, ARAF, ARAP1, ARAP2, ARAP3, ARB2A, ARC, ARCN1, AREG, AREL1, ARF1, ARF3, ARF5, ARF6, ARFGAP1, ARFGAP2, ARFGEF2, ARFIP1, ARFIP2, ARFRP1, ARGLU1, ARHGAP1, ARHGAP10,
ARHGAP12, ARHGAP18, ARHGAP21, ARHGAP22, ARHGAP28, ARHGAP31, ARHGAP32, ARHGAP4, ARHGAP40, ARHGAP42, ARHGAP45, ARHGEF11, ARHGEF12, ARHGEF16, ARHGEF18, ARHGEF2, ARHGEF28, ARHGEF3, ARHGEF37, ARHGEF38, ARHGEF4, ARID1A, ARID2, ARID3A, ARID3B,
ARID4A, ARID4B, ARIH1, ARIH2, ARL1, ARL13B, ARL14EP, ARL14EPL, ARL15, ARL16, ARL2, ARL2-SNX15, ARL2BP, ARL3, ARL4A, ARL4D, ARL5A, ARL5B, ARL6, ARL6IP1, ARL6IP6, ARL8B, ARMC1, ARMC10, ARMC12,
ARMC2, ARMC6, ARMC7, ARMC8, ARMH4, ARNT, ARPC1A, ARPC2, ARPC3, ARPC4, ARPC4-TTLL3, ARPC5, ARPC5L, ARPIN, ARPIN-AP3S2, ARRB1, ARRB2, ARRDC1, ARRDC2, ARRDC3, ARSA, ARSK, ARV1, AS3MT, ASAH1,
ASAP1, ASAP2, ASB13, ASB16, ASB6, ASB7, ASB9, ASCC2, ASCC3, ASDURF, ASF1A, ASF1B, ASH1L, ASH2L, ASL, ASNSD1, ASPA, ASPH, ASPHD1, ASPM, ASRGL1, ASS1, ASXL1, ASXL2, ATAD1,
ATAD2, ATAD2B, ATAD3A, ATAD3B, ATAD5, ATF2, ATF6, ATF7, ATF7-NPFF, ATF7IP, ATG10, ATG12, ATG13, ATG14, ATG16L2, ATG2A, ATG3, ATG4A, ATG4C, ATG4D, ATG5, ATG7, ATG9A, ATIC, ATL1,
ATL2, ATMIN, ATN1, ATOSB, ATOX1, ATP10D, ATP11A, ATP11B, ATP13A1, ATP13A2, ATP13A4, ATP1B3, ATP2A3, ATP2B1, ATP4B, ATP5F1A, ATP5F1B, ATP5F1C, ATP5F1D, ATP5F1E, ATP5IF1, ATP5MC1, ATP5ME, ATP5MF-PTCD1, ATP5MJ,
ATP5MK, ATP5PD, ATP5PF, ATP5PO, ATP6AP1, ATP6AP1L, ATP6V0A1, ATP6V0A2, ATP6V0C, ATP6V0D1, ATP6V0E1, ATP6V1A, ATP6V1B2, ATP6V1C1, ATP6V1D, ATP6V1E2, ATP6V1F, ATP6V1G1, ATP7A, ATP7B, ATP8B1, ATPAF2, ATPSCKMT, ATR, ATRIP,
ATRN, ATXN1, ATXN10, ATXN1L, ATXN2, ATXN2L, ATXN3, ATXN7L1, ATXN7L3B, AUH, AUNIP, AUP1, AURKA, AURKB, AVL9, AVPI1, AXDND1, AXIN1, AXL, AZI2, B3GALNT2, B3GALT6, B3GAT3, B3GLCT, B3GNT2,
B4GALT5, B4GALT7, B4GAT1, B9D1, BABAM2, BACE1, BAD, BAG1, BAG2, BAG3, BAG4, BAG5, BAHCC1, BAIAP2, BAIAP2L2, BAMBI, BANF1, BAP1, BAP18, BARD1, BAX, BAZ1B, BAZ2A, BBIP1, BBLN,
BBOF1, BBS1, BBS10, BBS12, BBS4, BBS9, BCAP29, BCAP31, BCAR3, BCAS1, BCAS2, BCAS3, BCAS4, BCAT2, BCCIP, BCDIN3D, BCKDHA, BCKDK, BCL2, BCL2L1, BCL2L12, BCL2L13, BCL2L2, BCL3, BCL6,
BCL7B, BCL9, BCL9L, BCLAF1, BECN1, BEND6, BEST1, BET1, BET1L, BFSP1, BHLHA9, BHLHE40, BICC1, BICD1, BICD2, BICDL1, BICRAL, BIK, BIRC2, BIRC3, BIRC5, BIRC6, BIVM, BIVM-ERCC5, BKGD,
BLCAP, BLM, BLMH, BLOC1S1, BLOC1S2, BLOC1S4, BLOC1S5, BLOC1S5-TXNDC5, BLTP1, BLTP3A, BLTP3B, BLVRA, BLZF1, BMAL2, BMF, BMI1, BMP2, BMP2K, BMP6, BMP8A, BMP8B, BMPR1A, BMPR1B, BMPR2, BMS1,
BNIP1, BNIP2, BNIP3, BNIP3L, BOD1, BOD1L1, BOLA1, BOLA3, BOP1, BORA, BORCS5, BORCS7, BORCS7-ASMT, BORCS8, BPGM, BPHL, BPNT2, BPTF, BRAF, BRAP, BRCA1, BRCA2, BRCC3, BRD1, BRD10,
BRD3OS, BRD7, BRD9, BRF2, BRI3, BRI3BP, BRIP1, BRIX1, BRK1, BRMS1, BRMS1L, BROX, BRPF1, BRPF3, BRWD3, BSDC1, BSN, BST2, BTAF1, BTBD1, BTBD10, BTBD18, BTBD19, BTBD6, BTBD8,
BTC, BTD, BTF3, BTF3L4, BTG1, BTG2, BTG4, BTK, BTNL3, BUB1, BUB1B, BUD13, BUD31, BYSL, BZW2, C10orf143, C10orf90, C11orf24, C11orf65, C11orf68, C11orf71, C11orf86, C11orf91, C11orf98, C12orf43,
C12orf60, C14orf132, C15orf40, C15orf61, C16orf46, C16orf86, C16orf95, C17orf100, C17orf75, C18orf32, C18orf54, C19orf25, C19orf33, C19orf38, C19orf44, C19orf47, C19orf48P, C19orf85, C1GALT1C1, C1GALT1C1L, C1orf174, C1orf21, C1orf232, C1orf50, C1orf52,
C1orf53, C1orf56, C1orf74, C1QC, C1QL1, C1QTNF1, C1QTNF3, C1R, C1RL, C20orf96, C21orf58, C21orf91, C22orf23, C22orf46P, C2CD2, C2CD2L, C2CD3, C2CD5, C2orf15, C2orf42, C2orf68, C2orf69, C2orf76, C2orf81, C2orf92,
C3orf22, C3orf38, C3orf52, C3orf80, C4orf46, C5orf15, C5orf22, C5orf34, C5orf63, C6orf120, C6orf52, C6orf62, C7orf25, C7orf57, C8G, C8orf44, C8orf58, C8orf76, C8orf82, C9, C9orf72, C9orf85, CA11, CA13, CA14,
CAAP1, CAB39, CAB39L, CABLES2, CABP1, CACHD1, CACNA1S, CACNA2D1, CACTIN, CAD, CADM4, CAGE1, CALCOCO2, CALCR, CALM1, CALM2, CALM3, CALR, CALR3, CALU, CAMK1, CAMK2D, CAMKMT, CAMLG, CAMSAP1,
CAMSAP2, CAMTA1, CAMTA2, CAND1, CANX, CAP1, CAPN10, CAPN12, CAPN7, CAPN8, CAPNS1, CAPRIN1, CAPRIN2, CAPS2, CAPZA1, CAPZB, CARD10, CARD19, CARD6, CARF, CARHSP1, CARM1, CARMIL1, CARNMT1, CARS2,
CASC3, CASK, CASKIN2, CASP3, CASP7, CASP8, CASP9, CASS4, CASTOR3P, CASZ1, CATSPER3, CATSPERD, CATSPERG, CAV1, CAV2, CBFA2T2, CBFB, CBL, CBLL1, CBLN3, CBR1, CBR4, CBX1, CBX2, CBX3,
CBX5, CBX6, CBX7, CBY1, CC2D1A, CC2D1B, CCAR2, CCDC102B, CCDC106, CCDC107, CCDC117, CCDC121, CCDC124, CCDC126, CCDC127, CCDC134, CCDC138, CCDC142, CCDC146, CCDC148, CCDC152, CCDC169, CCDC174, CCDC18, CCDC186,
CCDC191, CCDC25, CCDC3, CCDC30, CCDC38, CCDC40, CCDC42, CCDC43, CCDC57, CCDC59, CCDC6, CCDC60, CCDC61, CCDC63, CCDC66, CCDC7, CCDC71, CCDC71L, CCDC77, CCDC78, CCDC81, CCDC82, CCDC83, CCDC85A, CCDC85B,
CCDC85C, CCDC86, CCDC87, CCDC88A, CCDC88C, CCDC90B, CCDC92, CCDC93, CCDC97, CCL22, CCL24, CCL27, CCN1, CCN2, CCN3, CCNA2, CCNB1, CCNB1IP1, CCNB2, CCND3, CCNE2, CCNG1, CCNG2, CCNI, CCNI2,
CCNJ, CCNJL, CCNK, CCNL1, CCNL2, CCNO, CCNT1, CCNYL1, CCP110, CCSER1, CCSER2, CCT2, CCT4, CCT5, CCT6A, CCT6B, CCT8, CCZ1, CCZ1B, CD109, CD164, CD1D, CD22, CD274, CD276,
CD2AP, CD2BP2, CD300A, CD300LF, CD300LG, CD320, CD3E, CD46, CD58, CD59, CD68, CD72, CD86, CD8A, CDA, CDADC1, CDC123, CDC16, CDC20, CDC20B, CDC23, CDC25A, CDC25C, CDC26, CDC27,
CDC34, CDC37L1, CDC40, CDC42, CDC42BPA, CDC42BPG, CDC42EP1, CDC42EP2, CDC42SE1, CDC45, CDC50A, CDC5L, CDC7, CDC73, CDCA2, CDCA3, CDCA4, CDCA5, CDCA7, CDCA7L, CDCA8, CDH10, CDH24, CDH3, CDHR3,
CDIN1, CDIP1, CDK11A, CDK11B, CDK12, CDK13, CDK15, CDK16, CDK17, CDK2, CDK3, CDK5R1, CDK5RAP1, CDK5RAP2, CDK6, CDK9, CDKAL1, CDKL3, CDKL5, CDKN2A, CDKN2AIP, CDKN2B, CDKN2C, CDKN3, CDR2L,
CDS2, CDV3, CDYL2, CEACAM16, CEBPA, CEBPB, CEBPE, CEBPZ, CEBPZOS, CELF1, CELSR1, CELSR2, CELSR3, CEMIP, CEMP1, CENATAC, CENPA, CENPBD1P, CENPE, CENPF, CENPH, CENPI, CENPK, CENPL, CENPO,
CENPP, CENPQ, CENPS, CENPU, CENPV, CENPW, CEP104, CEP126, CEP131, CEP135, CEP152, CEP170B, CEP19, CEP192, CEP250, CEP290, CEP295, CEP350, CEP43, CEP44, CEP55, CEP57, CEP57L1, CEP76, CEP78,
CEP83, CEP85, CEP89, CEP95, CERK, CERS5, CERT1, CES2, CETN3, CFAP184, CFAP20, CFAP20DC, CFAP210, CFAP298, CFAP298-TCP10L, CFAP410, CFAP418, CFAP45, CFAP52, CFAP54, CFAP57, CFAP58, CFAP61, CFAP68, CFAP69,
CFAP70, CFAP74, CFAP96, CFAP97, CFAP97D1, CFAP99, CFDP1, CGAS, CGGBP1, CGRRF1, CHAC2, CHAF1A, CHAF1B, CHAMP1, CHCHD1, CHCHD2, CHCHD3, CHCHD4, CHCHD6, CHCHD7, CHCT1, CHD1, CHD1L, CHD4, CHD7,
CHD8, CHD9, CHDH, CHEK2, CHERP, CHFR, CHKA, CHKB-CPT1B, CHLSN, CHML, CHMP1A, CHMP1B, CHMP2A, CHMP2B, CHMP4B, CHMP4C, CHMP5, CHN1, CHODL, CHORDC1, CHP1, CHPF2, CHRAC1, CHRNA5, CHST12,
CHST14, CHST15, CHST2, CHST3, CHSY1, CHTF8, CHTOP, CHUK, CHURC1-FNTB, CIAO1, CIAO2A, CIAO2B, CIAO3, CIAPIN1, CIB1, CIB4, CILK1, CIMAP1D, CIMIP2C, CIMIP5, CINP, CIP2A, CIPC, CIRBP, CIRSR,
CISD1, CISD2, CIT, CITED2, CKAP2L, CKAP5, CKLF, CKLF-CMTM1, CKS1B, CKS2, CLASP1, CLASP2, CLASRP, CLCA2, CLCC1, CLCF1, CLCN2, CLCN3, CLCN5, CLCN6, CLDN1, CLDN16, CLDN23, CLDN6, CLEC19A,
CLEC1A, CLEC4G, CLHC1, CLIC4, CLINT1, CLIP1, CLK1, CLMB, CLN6, CLNS1A, CLPS, CLPX, CLSPN, CLTA, CLTB, CLTC, CLTCL1, CLYBL, CMC1, CMC4, CMIP, CMPK1, CMSS1, CMTM4, CMTM7,
CMTR1, CNBD2, CNBP, CNGA1, CNGA4, CNIH1, CNIH4, CNKSR3, CNNM3, CNNM4, CNOT1, CNOT10, CNOT11, CNOT2, CNOT4, CNOT6, CNOT6L, CNOT7, CNOT8, CNOT9, CNP, CNPPD1, CNPY3, CNPY4, CNST,
CNTD1, CNTLN, CNTN5, CNTN6, CNTRL, CNTROB, COA1, COA3, COA4, COA5, COA6, COA7, COA8, COBL, COG2, COG3, COG4, COG6, COG7, COG8, COIL, COL12A1, COL4A1, COL4A3, COL4A4,
COL4A5, COL4A6, COL5A1, COL5A3, COL7A1, COMMD1, COMMD10, COMMD2, COMMD3-BMI1, COMMD6, COMMD7, COMMD8, COMMD9, COMTD1, COP1, COPA, COPB2, COPE, COPG1, COPS2, COPS3, COPS6, COPS7B, COPS8, COQ10B,
COQ3, COQ4, COQ5, COQ7, COQ9, CORO1C, CORO2A, COTL1, COX10, COX11, COX14, COX15, COX16, COX18, COX19, COX20, COX5A, COX5B, COX6A1, COX6B1, COX8A, COXFA4, COXFA4L3, CPAP, CPD,
CPEB2, CPEB3, CPEB4, CPED1, CPLANE1, CPLANE2, CPNE1, CPNE2, CPNE7, CPS1, CPSF1, CPSF2, CPSF3, CPSF4, CPSF7, CPTP, CRABP2, CRACD, CRACR2B, CRADD, CRAMP1, CRAT, CRBN, CREB1, CREB3,
CREB3L4, CREBBP, CREBL2, CREBRF, CREG1, CREG2, CRELD1, CREM, CRIPAK, CRISPLD1, CRISPLD2, CRKL, CRLF1, CRLF3, CRLS1, CROT, CRPPA, CRTAP, CRTC1, CRTC2, CRTC3, CRY1, CRYBG1, CRYBG3, CRYL1,
CS, CSAD, CSE1L, CSF3, CSGALNACT1, CSGALNACT2, CSK, CSKMT, CSMD3, CSNK1A1, CSNK1E, CSNK1G1, CSNK1G2, CSNK1G3, CSNK2A1, CSNK2A2, CSPG4, CSPP1, CSRNP2, CSRP2, CSTB, CSTF1, CSTF2, CSTF2T, CSTPP1,
CT62, CT83, CTBP2, CTBS, CTC1, CTCF, CTDNEP1, CTDSP1, CTDSP2, CTDSPL2, CTH, CTNNAL1, CTNND1, CTNND2, CTNS, CTRB1, CTSC, CTSZ, CTTN, CTTNBP2NL, CTU1, CTU2, CTXN3, CUEDC2, CUL2,
CUL3, CUL7, CUL9, CUX1, CWC15, CWC27, CWF19L1, CWF19L2, CXCL1, CXCL12, CXCR4, CXCR6, CXorf38, CXorf58, CYB561, CYB561A3, CYB561D1, CYB561D2, CYB5A, CYB5D1, CYB5D2, CYB5R4, CYB5R5, CYBA, CYBC1,
CYCS, CYLD, CYP1A1, CYP20A1, CYP24A1, CYP39A1, CYP4F8, CYREN, CYSRT1, CYTH1, CYTH2, CYTH3, CZIB, D2HGDH, DAAM1, DAB1, DACT2, DAD1, DAGLA, DAGLB, DAND5, DAO, DAP, DAPK1, DAPK3,
DARS2, DAZAP1, DBF4, DBF4B, DBI, DBNL, DBP, DBT, DCAF11, DCAF15, DCAF16, DCAF17, DCAF7, DCAF8, DCAKD, DCBLD2, DCLK2, DCLRE1A, DCLRE1B, DCP1A, DCP1B, DCP2, DCPH1, DCPS, DCTN5,
DCTN6, DCTPP1, DCUN1D2, DCUN1D3, DCUN1D5, DDB2, DDHD1, DDI2, DDIT3, DDIT4, DDO, DDX11, DDX18, DDX19A, DDX19B, DDX21, DDX25, DDX31, DDX39A, DDX3X, DDX42, DDX46, DDX47, DDX49, DDX50,
DDX51, DDX53, DDX54, DDX55, DDX59, DDX6, DEAF1, DECR1, DEDD, DEDD2, DEK, DELE1, DEMA1, DENND1A, DENND2A, DENND2B, DENND2C, DENND2D, DENND4A, DENND4B, DENND4C, DENND5A, DENND6A, DENND6B, DENR,
DEPDC1B, DEPDC4, DEPDC7, DEPP1, DEPTOR, DERA, DERL2, DERPC, DESI1, DET1, DFFA, DFFB, DGAT1, DGCR6L, DGCR8, DGKE, DGKK, DGKQ, DGUOK, DHCR24, DHCR7, DHDDS, DHFR, DHFR2, DHODH,
DHPS, DHRS1, DHRS13, DHRS3, DHTKD1, DHX15, DHX29, DHX30, DHX33, DHX34, DHX35, DHX36, DHX38, DHX57, DHX8, DHX9, DIAPH1, DIAPH3, DIDO1, DIMT1, DIO1, DIO3, DIP2A, DIP2B, DIPK1A,
DIPK1C, DIPK2A, DIS3, DISP3, DIXDC1, DKC1, DKK1, DKKL1, DLEC1, DLEU1, DLG2, DLG4, DLGAP1, DLGAP3, DLGAP5, DLST, DLX2, DLX3, DLX4, DMAC2L, DMAP1, DMC1, DMGDH, DMTF1, DMTN,
DMWD, DMXL2, DNAAF1, DNAAF10, DNAAF11, DNAAF19, DNAAF5, DNAAF6, DNAAF8, DNAAF9, DNAH11, DNAI4, DNAI7, DNAJA1, DNAJA2, DNAJB1, DNAJB11, DNAJB13, DNAJB14, DNAJB2, DNAJB4, DNAJB5, DNAJB9, DNAJC10, DNAJC11,
DNAJC13, DNAJC14, DNAJC16, DNAJC19, DNAJC2, DNAJC21, DNAJC24, DNAJC25, DNAJC25-GNG10, DNAJC27, DNAJC3, DNAJC30, DNAJC5, DNAJC5B, DNAJC5G, DNAJC8, DNAL1, DNASE1, DNASE2, DNLZ, DNM1, DNM1L, DNM2, DNM3, DNMBP,
DNMT1, DNMT3A, DNMT3B, DNPH1, DNTTIP1, DOCK3, DOCK4, DOCK5, DOCK7, DOCK9, DOHH, DOK1, DOK7, DOLK, DOLPP1, DONSON, DOP1A, DOP1B, DORIP1, DOT1L, DPCD, DPF2, DPH1, DPH3, DPH5,
DPH6, DPH7, DPM1, DPP8, DPY19L3, DPY19L4, DPY30, DPYSL2, DR1, DRAM1, DRAM2, DRAXIN, DRC10, DRC12, DRC9, DRD1, DRG1, DRG2, DRICH1, DROSHA, DSCAML1, DSCC1, DSE, DSP, DST,
DSTN, DSTYK, DTD1, DTD2, DTL, DTNB, DTNBP1, DTWD1, DTWD2, DTYMK, DUS1L, DUSP1, DUSP10, DUSP11, DUSP12, DUSP16, DUSP2, DUSP23, DUSP3, DUSP4, DUSP5, DUSP6, DVL2, DVL3, DYNC1H1,
DYNC1I1, DYNC1LI1, DYNC1LI2, DYNC2H1, DYNC2I1, DYNC2I2, DYNC2LI1, DYNLL1, DYNLL2, DYNLRB1, DYNLRB2, DYNLT1, DYNLT2B, DYNLT3, DYNLT4, DYRK1B, DYRK3, DYSF, DZANK1, DZIP3, E2F1, E2F3, E2F4, E2F5, E2F6,
E2F7, E4F1, EAF2, EAPP, EARS2, EBI3, EBPL, ECE1, ECHDC1, ECHDC2, ECI2, ECT2, EDC3, EDC4, EDEM1, EDEM2, EDEM3, EDF1, EDN1, EDNRA, EDNRB, EDRF1, EEA1, EED, EEF1AKMT1,
EEF1AKMT2, EEF1AKMT4-ECE2, EEF1B2, EEF1E1, EEF1E1-BLOC1S5, EEF1G, EEF2, EEF2K, EEFSEC, EEIG1, EEIG2, EEPD1, EFCAB11, EFCAB12, EFCAB14, EFCAB6, EFCAB7, EFEMP2, EFHB, EFHC1, EFHD2, EFL1, EFNA1, EFNA3, EFNA4,
EFNA5, EFNB1, EFNB2, EFR3A, EGFR, EGR1, EGR4, EHBP1L1, EHD2, EHD4, EHHADH, EHMT1, EI24, EID2, EID2B, EIF1, EIF1AD, EIF1AX, EIF1B, EIF2A, EIF2AK1, EIF2AK3, EIF2AK4, EIF2B1, EIF2B2,
EIF2B3, EIF2B4, EIF2B5, EIF2D, EIF2S1, EIF2S2, EIF2S3, EIF3A, EIF3B, EIF3D, EIF3G, EIF3J, EIF3K, EIF3M, EIF4A1, EIF4A2, EIF4A3, EIF4B, EIF4EBP2, EIF4ENIF1, EIF4G1, EIF4G2, EIF4G3, EIF4H, EIF5,
EIF5A2, EIF5B, EIPR1, ELAC1, ELAC2, ELAPOR1, ELAVL1, ELAVL3, ELF1, ELK1, ELK4, ELL3, ELMOD2, ELOB, ELOC, ELOF1, ELOVL1, ELOVL2, ELP1, ELP2, ELP4, ELP6, EMC1, EMC10, EMC2,
EMC3, EMC4, EMC6, EMC7, EMC8, EMD, EME1, EME2, EMG1, EML4, EML5, EML6, EMP2, EMSY, EN2, ENAH, ENC1, ENDOD1, ENDOG, ENDOV, ENGASE, ENO1, ENOPH1, ENOSF1, ENOX2,
ENPP1, ENPP3, ENSA, ENTPD4, ENTPD5, ENTPD6, ENTPD7, ENTR1, ENY2, EOLA2, EP300, EP400, EP400P1, EPB41, EPB41L2, EPB41L4A, EPB41L4B, EPB41L5, EPC1, EPC2, EPG5, EPHA2, EPHA6, EPHB2, EPHB3,
EPHB4, EPHX1, EPHX4, EPM2AIP1, EPN1, EPPK1, EPRS1, EPS8, ERAL1, ERBIN, ERC1, ERCC1, ERCC3, ERCC4, ERCC6L, ERCC6L2, ERCC8, EREG, ERF, ERG28, ERGIC1, ERGIC2, ERGIC3, ERH, ERI2,
ERI3, ERICH2, ERICH6, ERLEC1, ERLIN2, ERLN, ERMAP, ERMN, ERMP1, ERP29, ERP44, ERRFI1, ERVK3-1, ESAM, ESCO1, ESF1, ESR2, ESRRA, ESS2, ESYT1, ESYT3, ETAA1, ETF1, ETFA, ETFB,
ETFDH, ETFRF1, ETHE1, ETNK1, ETNPPL, ETV3, ETV6, EVC, EVC2, EVPL, EVPLL, EWSR1, EXD1, EXD2, EXD3, EXO1, EXO5, EXOC1, EXOC2, EXOC3, EXOC3L1, EXOC4, EXOC6B, EXOC7, EXOC8,
EXOSC1, EXOSC10, EXOSC2, EXOSC4, EXOSC5, EXOSC6, EXOSC9, EXT1, EXTL2, EYA3, EZH1, EZH2, F2RL1, F3, F8, FA2H, FAABTP, FAAH2, FAAP20, FAAP24, FADD, FADS2, FAF1, FAHD1, FAHD2A,
FAM110A, FAM110B, FAM111B, FAM114A2, FAM120A, FAM120AOS, FAM120C, FAM124A, FAM131A, FAM131C, FAM133B, FAM149B1, FAM151B, FAM156A, FAM161A, FAM161B, FAM162A, FAM168A, FAM168B, FAM171A1, FAM171A2, FAM174A, FAM174C, FAM177B, FAM187A,
FAM193A, FAM193B, FAM199X, FAM20A, FAM20B, FAM216A, FAM219B, FAM220A, FAM222A, FAM227A, FAM227B, FAM228B, FAM229B, FAM234A, FAM234B, FAM24B, FAM32A, FAM3A, FAM3C, FAM43A, FAM47E, FAM50B, FAM53A, FAM53B, FAM53C,
FAM76A, FAM76B, FAM81A, FAM81B, FAM89A, FAM89B, FAM8A1, FAM91A1, FANCA, FANCB, FANCC, FANCD2, FANCG, FANCI, FANCL, FANCM, FAR1, FARS2, FARSB, FASLG, FASTK, FASTKD1, FASTKD3, FASTKD4, FASTKD5,
FAT1, FAT4, FBF1, FBH1, FBL, FBN1, FBRS, FBXL12, FBXL13, FBXL14, FBXL17, FBXL18, FBXL19, FBXL3, FBXL5, FBXL8, FBXL9P, FBXO10, FBXO11, FBXO15, FBXO17, FBXO22, FBXO28, FBXO30, FBXO31,
FBXO33, FBXO34, FBXO36, FBXO38, FBXO4, FBXO41, FBXO42, FBXO43, FBXO45, FBXO46, FBXO47, FBXO48, FBXO5, FBXO6, FBXO7, FBXW11, FBXW2, FBXW7, FBXW8, FBXW9, FCF1, FCHO2, FCHSD1, FCHSD2, FCRLA,
FDPS, FDX2, FDXR, FECH, FEM1A, FEM1C, FEN1, FERMT1, FERRY3, FETUB, FGD4, FGD6, FGF1, FGF11, FGF18, FGF9, FGFBP1, FGFR1OP2, FGFR3, FGGY, FH, FHDC1, FHIP1A, FHIP2A, FHIP2B,
FHIT, FIBCD1, FIBP, FIG4, FIGN, FIMP1, FIP1L1, FIS1, FITM2, FKBP10, FKBP14, FKBP15, FKBP2, FKBP3, FKBP4, FKBP7, FKBP9, FKTN, FLAD1, FLCN, FLG, FLI1, FLNB, FLOT2, FLT3LG,
FLVCR1, FLVCR2, FLYWCH1, FLYWCH2, FMC1, FMN1, FMNL2, FMO4, FMO5, FN3K, FN3KRP, FNBP1, FNBP1L, FNBP4, FNDC3B, FNDC8, FNIP1, FNTB, FOLR3, FOS, FOSB, FOSL1, FOSL2, FOXA3, FOXC1,
FOXC2, FOXE1, FOXH1, FOXI1, FOXJ2, FOXK1, FOXK2, FOXL1, FOXL2, FOXL2NB, FOXM1, FOXN2, FOXN3, FOXO1, FOXO4, FOXO6, FOXP1, FOXP2, FOXP4, FOXQ1, FOXRED1, FOXRED2, FPGT, FRA10AC1, FRAT1,
FRAT2, FRK, FRMD3, FRMD5, FRRS1, FRS2, FRS3, FSAF1, FSBP, FSCN1, FSIP1, FSTL3, FTCDNL1, FTL, FUBP1, FUCA1, FUCA2, FUS, FUT3, FUZ, FXR2, FXYD5, FYCO1, FYRD1, FYTTD1,
FZD1, FZD10, FZD2, FZD3, FZD4, FZD5, FZD8, FZD9, FZR1, G0S2, G2E3, G3BP2, G6PC3, GAA, GAB1, GABARAP, GABARAPL1, GABARAPL2, GABPB1, GABPB2, GABRE, GADD45B, GADD45G, GADD45GIP1, GAK,
GALE, GALK2, GALNS, GALNT10, GALNT11, GALNT18, GALNT3, GALNT4, GALR2, GALT, GAN, GANC, GAPVD1, GAR1, GAREM1, GARIN5B, GARS1, GART, GAS2L3, GATAD2A, GATAD2B, GATB, GATC, GATD1, GATM,
GBA2, GBF1, GCH1, GCHFR, GCLM, GCN1, GCNT3, GCSH, GDAP2, GDE1, GDF11, GDF15, GDF5, GDPD1, GDPD5, GDPGP1, GEM, GEMIN2, GEMIN5, GEMIN6, GEMIN7, GEMIN8, GEN1, GET1, GET4,
GFER, GFI1, GFM2, GFOD1, GFOD2, GFPT1, GFRA3, GGCT, GGCX, GGT7, GHDC, GHITM, GID4, GID8, GIGYF2, GIMAP5, GIMAP8, GIN1, GINS1, GINS4, GIPC1, GIPC2, GIT2, GJA3, GJC2,
GJD2, GK, GK5, GLA, GLB1, GLB1L, GLCCI1, GLCE, GLDC, GLE1, GLG1, GLI1, GLI4, GLIPR1, GLIPR1L1, GLIPR1L2, GLMN, GLMP, GLO1, GLRX3, GLS, GLS2, GLT8D1, GLT8D2, GLTP,
GLUD1, GLYAT, GLYR1, GMCL1, GMDS, GMEB1, GMEB2, GMFG, GMIP, GMNN, GMPPA, GMPPB, GMPS, GNA11, GNA12, GNA13, GNAI2, GNAI3, GNAO1, GNAQ, GNAT2, GNB1, GNB1L, GNB4, GNG10,
GNG11, GNG12, GNG3, GNG5, GNL2, GNL3L, GNPAT, GNPDA1, GNPDA2, GNPNAT1, GNPTAB, GNPTG, GOLGA2, GOLGA3, GOLGA4, GOLGA5, GOLGA7, GOLGA8A, GOLGB1, GOLIM4, GOLM1, GOLM2, GOLPH3, GOLPH3L, GOLT1A,
GOLT1B, GOPC, GORAB, GOSR1, GOSR2, GOT1, GOT2, GPAA1, GPALPP1, GPATCH11, GPATCH2, GPATCH2L, GPATCH3, GPATCH4, GPATCH8, GPBP1, GPC1, GPCPD1, GPLD1, GPN2, GPN3, GPR108, GPR137, GPR137B, GPR137C
